CellMarker 2024
Organism: Mus musculus
Source: Enrichr
Each entry lists marker genes of a cell type.

Spc24, Rrm2, Ube2c, Pbk, Cspg4 (Neuron-glial Antigen 2(NG2) Cell Brain Mouse)
Map2, Nefl, Vamp1, Nes, Ngf, Slc18a2, Stx1a (Neuronal Cell (Axon Only) Kidney Mouse)
Mmp9, Prok2, S100a9, Vegfa, S100a8 (Neutrophil Breast Mouse)
Gsr, Lcn2, Mmp9, Sorl1, S100a9, S100a8 (Neutrophil Lung Mouse)
Gnal, Omp, Ano2, Ncam1, Cnga2, Cnga4, Neurog1, Cngb1 (Olfactory Sensory Neuron Brain Mouse)
Gpr17, Bmp4, Opalin, Cemip2, Hapln2, Mbl2 (Oligo Cell Undefined Mouse)
Mog, Olig1, Plp1, Mobp, Mbl2 (Oligodendrocyte Hippocampus Mouse)
Cldn11, Slc24a2, Opalin, Pde4b, Plp1, Mbl2 (Oligodendrocyte Spinal Cord Mouse)
Col1a1, Bglap, Ibsp, Sp7, Dmp1, Runx2 (Osteoblast Bone Marrow Mouse)
Col1a1, Prrx1, Rbm8a, Twist2, Runx2 (Osteoblast Embryo Mouse)
Cd86, Pdpn, Ibsp, Mepe, Dmp1, Sost, Spp1, Cd14 (Osteocyte Bone Mouse)
Col1a1, Ogn, Bglap, Sp7, Runx2 (Osteogenic Cell Adipose Tissue Mouse)
Krt6a, Pthlh, Krt79, Barx2, Cst6 (Outer Layer Cell Skin Mouse)
Rgs5, Nt5e, Pdgfrb, Vcan, Mcam, Cspg4 (Pericyte Muscle Mouse)
Nell2, Slco1c1, Slc1a1, Slc2a1, Slc40a1, Mfsd2a, Slc38a5 (Pericyte Vein Mouse)
Irf4, Cd93, Sdc1, Tnfrsf17, Cd27, Cd38, Jchain (Plasma Cell Kidney Mouse)
Ptprc, Irf4, Sdc1, Tnfrsf17, Il6ra (Plasma Cell Lymphoid Tissue Mouse)
Fcgr4, Fcgr2b, Xbp1, Prdm1, Sdc1 (Plasma Cell Undefined Mouse)
Sox2, Syt1, Itga2b, Stmn3, Egfr (Progenitor Cell Brain Mouse)
Calb1, Fabp7, Olig1, Gdf10, Pax2, Ptf1a (Progenitor Cell Cerebellum Mouse)
Wt1, Eya1, Six2, Crym, Prom1, Oser1 (Progenitor Cell Kidney Mouse)
Sox2, Sox9, Twf1, Nanog, Thy1, Pou5f1, Prom1 (Progenitor Cell Liver Mouse)
Spc24, Rrm2, Neil3, Clspn, Esco2, Pclaf, Cdc6 (Proliferating T Cell Colon Mouse)
Ccnb2, Top2a, Cdk1, Hmgb2, Mki67, Cdc20 (Proliferative Endothelial Cell Lung Mouse)
Pdgfra, Top2a, Hoxb5, Snai2, Tbx3 (Proliferative Mesenchymal Progenitor Cell Lung Mouse)
Slc27a2, Napsa, Lrp2, Gpkow, Hnf4a, Slc34a1, Glyat, Cdkn3 (Proximal Tubular Cell Kidney Mouse)
Lfng, Notch2, Slc1a3, Nes, Gfap, Gli1, Prom1, Lpar1 (Radial Glia Like Cell Brain Mouse)
Fzd10, Nes, Pth2r, Pax3, Hes5 (Radial Glial Cell Embryo Mouse)
Clec4d, Slc45a3, Gfi1b, Nr1i3, Klf1, Nfia, Gata1, Mfsd2b (Red Blood Cell (Erythrocyte) Bone Mouse)
Il2ra, Sell, Tnfrsf9, Izumo1r, Foxp3 (Regulatory T (Treg) Cell Spleen Mouse)
Il10, Il2ra, Cd81, Gzmb, Foxp3 (Regulatory T(Treg) Cell Bone Marrow Mouse)
Il5, Il2ra, Gata3, Cd3e, Rora, Foxp3, Il7r (Regulatory T(Treg) Cell Pancreas Mouse)
Gjc1, Prps2, Lacc1, Stxbp6, Synpo, Hcrtr2, Tpbgl (Rheaume Et al.Nat Commun.11 Retina Mouse)
Postn, Rrad, Mfng, Cd9, Prdm16, Hmcn1, Pabpc1l, Snx31 (Rheaume Et al.Nat Commun.18 Retina Mouse)
Arhgap22, Serpinb12, Fes, Neto1, Nxph4, Gpx7, Zic2 (Rheaume Et al.Nat Commun.21 Retina Mouse)
Rnmt, Shisa2, Traf3ip3, Fst, Mc4r, Cnih3, Lyve1 (Rheaume Et al.Nat Commun.3 Retina Mouse)
Slc22a13, Slc23a3, Polr2d, Tgfbi, Tff3, Gng13 (S3 Proximal Cell Kidney Mouse)
Prdx6, Mpz, Plp1, Ncmap, Mbl2 (Schwann Cell Sciatic Nerve Mouse)
Shox2, Syt13, Ptprr, Pcbp3, Pou4f1 (Sensory Neuron Embryo Mouse)
Rgs5, Hey2, Cyp4b1, Parvb, Sh3rf2 (Short Loop Descending Limb Cell Kidney Mouse)
